# smooth muscle cell proliferation (GO:0048659)

Organism: Mus musculus
Source: miEAA, GO Annotations indirect mature

microRNAs (17):
- mmu-miR-1933-3p
- mmu-miR-301b-3p
- mmu-miR-3072-3p
- mmu-miR-3074-2-3p
- mmu-miR-3103-3p
- mmu-miR-324-3p
- mmu-miR-343
- mmu-miR-3473d
- mmu-miR-384-3p
- mmu-miR-421-3p
- mmu-miR-431-5p
- mmu-miR-669e-5p
- mmu-miR-674-5p
- mmu-miR-677-5p
- mmu-miR-692
- mmu-miR-706
- mmu-miR-712-5p
